Set: Thymus-mesothelial Cell
Species: Homo sapiens
Database: Enrichr library Tabula Sapiens
Set type: marker genes of a cell type
Resource: https://tabula-sapiens-portal.ds.czbiohub.org/

Genes (100):
ADH1B ADIRF C3 CCDC80 CST3 EEF1A1 EEF2 EFEMP1 EIF1 FOS FTH1 GAPDH IFITM3 ITLN1 ITM2B JUN KRT18 KRT19 KRT8 MSLN MT-ATP6 MT-CO1 MT-CO2 MT-CO3 MT-CYB
MT-ND1 MT-ND2 MT-ND3 MT-ND4 MT-ND5 MT1E MT2A OGN PLA2G2A RACK1 RARRES1 RHOB RPL10A RPL11 RPL12 RPL13A RPL14 RPL15 RPL18 RPL18A RPL19 RPL26 RPL28 RPL29 RPL3
RPL30 RPL32 RPL34 RPL35A RPL36 RPL37 RPL37A RPL39 RPL41 RPL5 RPL6 RPL7 RPL7A RPL8 RPL9 RPLP0 RPLP1 RPS11 RPS13 RPS14 RPS15 RPS15A RPS16 RPS18 RPS19
RPS2 RPS21 RPS23 RPS24 RPS25 RPS27 RPS27A RPS28 RPS3 RPS3A RPS4X RPS5 RPS6 RPS8 RPS9 S100A10 S100A6 SERPING1 SLPI TCEAL4 TIMP1 TM4SF1 TPT1 UPK3B ZFP36
